Gene set: MP_BEHAVIORAL_ARREST
Species: Mus musculus
Database: MSigDB 2026.2.Mm, Mammalian Phenotype Ontology
Description: locomotor activity is interrupted by sudden periods of no movement
Exact source: MP:0008035

Members (7):
- Cacna2d2 (calcium channel, voltage-dependent, alpha 2/delta subunit 2)
- Chrna4 (cholinergic receptor, nicotinic, alpha polypeptide 4)
- Foxg1 (forkhead box G1)
- Hcrt (hypocretin)
- Lrfn4 (leucine rich repeat and fibronectin type III domain containing 4)
- Slc2a1 (solute carrier family 2 (facilitated glucose transporter), member 1)
- Slc9a1 (solute carrier family 9 (sodium/hydrogen exchanger), member 1)
